Gene list: H zone
Species: Homo sapiens
Database: Enrichr library Jensen COMPARTMENTS
Set type: proteins located in a subcellular compartment
Resource: http://compartments.jensenlab.org/

Genes (36):
- LHB (luteinizing hormone subunit beta)
- GNS (glucosamine (N-acetyl)-6-sulfatase)
- UBE2D1 (ubiquitin conjugating enzyme E2 D1)
- SEC23B (SEC23 homolog B, COPII component)
- AVPR2 (arginine vasopressin receptor 2)
- TRIM17 (tripartite motif containing 17)
- CXCL10 (C-X-C motif chemokine ligand 10)
- MB (myoglobin)
- EPB41 (erythrocyte membrane protein band 4.1)
- TNNT1 (troponin T1, slow skeletal type)
- GSN (gelsolin)
- MED12 (mediator complex subunit 12)
- MYOM2 (myomesin 2)
- MAP1LC3A (microtubule associated protein 1 light chain 3 alpha)
- MYLK3 (myosin light chain kinase 3)
- NUCB1 (nucleobindin 1)
- BLTP1 (bridge-like lipid transfer protein family member 1)
- DPEP1 (dipeptidase 1)
- TTN (titin)
- TBL3 (transducin beta like 3)
- KLF4 (KLF transcription factor 4)
- CTSL (cathepsin L)
- TMOD1 (tropomodulin 1)
- CD2AP (CD2 associated protein)
- TBL2 (transducin beta like 2)
- OGG1 (8-oxoguanine DNA glycosylase)
- NAT9 (N-acetyltransferase 9)
- CFAP97 (cilia and flagella associated protein 97)
- ENO3 (enolase 3)
- CTSS (cathepsin S)
- KRT23 (keratin 23)
- CAPNS1 (calpain small subunit 1)
- TNS3 (tensin 3)
- NR5A2 (nuclear receptor subfamily 5 group A member 2)
- SHB (SH2 domain containing adaptor protein B)
- GAA (alpha glucosidase)
